Gene set: METOPRINE TTD 00009281
Species: Homo sapiens
Database: Enrichr library DSigDB
Set type: genes related to a drug: targets, kinase assay hits, perturbation signatures and literature links
Resource: http://tanlab.ucdenver.edu/DSigDB/DSigDBv1.0/

Genes (11):
CHRM1, DHFR, F10, HNMT, NCOA1, NCOA3, NFE2L2, PDF, PPARG, TDP1, TNFRSF10B
